Organism: Pseudomonas aeruginosa PAO1
Source: Gene Ontology annotations
Aspect: biological process
Evidence codes: IMP mutant phenotype

Genes annotated directly (2):
- recG (ATP-dependent DNA helicase RecG): involved in, IMP PMID:16105671
- ruvB (Holliday junction ATP-dependent DNA helicase RuvB): involved in, IMP PMID:16105671

GO term: cellular response to selenite ion
Any process that results in a change in state or activity of a cell (in terms of movement, secretion, enzyme production, gene expression, etc.) as a result of a selenite ion stimulus.
Identifier: GO:0072715
Parent terms: is a response to selenite ion; is a cellular response to oxygen-containing compound
